Gene list: regulation of cardiac muscle cell contraction
Species: Homo sapiens
Database: Harmonizome dataset GO Biological Process Annotations 2025
Description: Any process that modulates the frequency, rate or extent of cardiac muscle cell contraction. (Gene Ontology, GO_0086004)
Link: http://amigo.geneontology.org/amigo/term/GO:0086004
Set type: biological process
Association: gene-biological process associations from curated gene annotations
Measurement: association by literature curation

Genes (27):
- PDE4D (phosphodiesterase 4D)
- TRPM4 (transient receptor potential cation channel subfamily M member 4)
- CAMK2D (calcium/calmodulin dependent protein kinase II delta)
- ATP2A2 (ATPase sarcoplasmic/endoplasmic reticulum Ca2+ transporting 2)
- RANGRF (RAN guanine nucleotide release factor)
- PLN (phospholamban)
- JUP (junction plakoglobin)
- ATP2A1 (ATPase sarcoplasmic/endoplasmic reticulum Ca2+ transporting 1)
- ANK2 (ankyrin 2)
- CTNNA3 (catenin alpha 3)
- FGF13 (fibroblast growth factor 13)
- DLG1 (discs large MAGUK scaffold protein 1)
- DSPP (dentin sialophosphoprotein)
- HCN4 (hyperpolarization activated cyclic nucleotide gated potassium channel 4)
- PDE4B (phosphodiesterase 4B)
- RYR2 (ryanodine receptor 2)
- DSC3 (desmocollin 3)
- STC1 (stanniocalcin 1)
- DSG2 (desmoglein 2)
- CAV1 (caveolin 1)
- AKAP9 (A-kinase anchoring protein 9)
- SRI (sorcin)
- PKP2 (plakophilin 2)
- CAV3 (caveolin 3)
- CACNA1C (calcium voltage-gated channel subunit alpha1 C)
- SCN5A (sodium voltage-gated channel alpha subunit 5)
- GJA5 (gap junction protein alpha 5)
